microRNA set: CGGGUAU
Species: Gallus gallus
Database: miEAA, miRBase Seed family mature

microRNAs (1):
gga-miR-137-5p
